Organism: Homo sapiens
Source: Harmonizome dataset InterPro Predicted Protein Domain Annotations
Set type: protein domain
Association: protein-protein domain associations by sequence similarity to domain signatures
Measurement: association by computational motif search

Genes (7):
MOB3B MOB3A MOB4 MOB1A MOB2 MOB3C MOB1B

Gene set: Mob1/phocein
Link: https://www.ebi.ac.uk/interpro/entry/IPR005301
